# abolished maintenance of protein localization in vacuole, with protein secreted

Organism: Schizosaccharomyces pombe
Source: PomBase single-locus phenotype annotations

A cell phenotype observed in the vegetative growth phase of the life cycle in which the maintenance of protein localization in vacuole does not occur, and some of the protein is secreted, i.e. a protein that normally resides in the vacuole is instead secreted.

Genes whose perturbation gives this phenotype (2):
- psp3 (serine protease Psp3): psp3-116 (partial_amino_acid_deletion, Not assayed or wild type, microscopy) PMID:42454989
- isp6 (vacuolar serine protease Isp6): isp6-130 (partial_amino_acid_deletion, Not assayed or wild type, microscopy) PMID:42454989

Identifier: FYPO:0005492
Synonyms: abolished maintenance of protein localisation in vacuole, with protein secreted; abolished maintenance of protein localization in vacuole, with protein secreted, during vegetative growth; maintenance of protein localization in vacuole abolished, with protein secreted
Parent terms: is a abnormal protein localization to vacuole
